FOXK2 (forkhead box K2)
Homo sapiens, ChEA3 tissue library, urinary

Content: genes co-expressed with the factor in samples of this tissue

Co-expressed genes (300):
SF3B3, TOP3A, TBC1D10B, HROB, ENTREP3, RNPS1, DAZAP1, CCDC85C, NCAPD3, DPYSL5, NUP62, MCM10, CCNF, POLR3A, FOXRED2, WDR62, TONSL, ESS2, MDC1, CHAF1A, TRIM65, CAND2, GRWD1, WRAP73, ESPL1,
CHRNA5, DBF4B, TOMM40, PLD6, PGAM5, IPO9, LINC02693, RPTOR, UBE2O, TICRR, NUP85, PFAS, KHSRP, FOXG1, GATAD2A, E2F2, NSD2, BARHL2, CSNK1E, SLC25A19, FOXM1, KIF18B, FANCA, BIRC5, TCOF1,
CSPG5, DNMT1, GTPBP1, GBX1, RPL7L1, CDT1, MAZ, RCC1, FAM53C, RAD54L, SIMC1, FBXO5, PAXIP1, C19orf47, AURKB, DFFA, LRWD1, WDR76, FAM216A, MYBL2, CDC25A, ZC3H18, IGF2BP1, NCAPH, PIP5K1A,
KIF7, L3MBTL2, GINS1, CNOT10, PPM1E, ARIH2, GINS4, ZNF629, XRCC3, SGO1, TXLNA, ATAD3B, TARS2, TIPIN, RADIL, PLAGL2, EDC3, DNAAF5, CENPV, RANBP3, AUNIP, POLR2D, POLA2, SIX1, GTPBP3,
ISG20L2, XPO5, CDC6, TEDC1, PRC1, AARS2, CLSPN, LLGL1, STIL, MPI, CENPO, HCFC1, NKX2-5, EPOP, SUPV3L1, LHX2, MTHFD1, TRAIP, POLE, NCAPD2, ELK1, INCENP, TP73, GRK6, RNF40,
DHFR, EFTUD2, UBE3C, NONO, SLAIN1, PSMC3IP, DLX4, DPF1, EXOSC2, KIF24, UBE2S, BRCA1, SPC24, BRSK2, ZNF74, RPS6KB2, ZNF530, EXO1, ZNF764, CRKL, GTSE1, SETD1A, EXOSC10, NEK2, GEMIN4,
TROAP, CDK2, ELAVL1, RRP7A, DVL2, RANGAP1, RABL6, ANAPC7, CDC45, NVL, AOC2, CWF19L1, RFC2, TAF5L, RP1-27O5.3, ZFP64, ACTMAP, RUVBL1, CDX2, SCML2, MCM5, DLX2, DESI1, SP9, PVALEF,
FANCE, PLK1, NAF1, CERS1, HIC2, HAUS5, SLX4, POM121, NOC2L, KPNB1, PPP5C, LSM12, NT5C3B, NCAPH2, ZNF689, NCAPG2, ARHGDIG, DTL, SLC68A1, TMEM201, NOP14, KMT5A, GAREM2, MCM2, CEP85,
BLM, POLR1A, DDX39B, RDM1, NUP43, CASP2, TUBG1, FANCI, RFC5, PRMT5, IQCC, LBX1, UHRF1, PELP1, ARHGEF39, SMC1A, NUMBL, MCM4, KPNA6, ASB6, UBQLN4, NUP188, SUZ12, DHX30, HOXD13,
NAA15, CDCA5, PRPF8, HSPA14, PHKG2, CDCA4, RCC2, KIF11, CTPS1, NOM1, SSRP1, MANEAL, PARP1, POU4F1, THOP1, PYCR2, CENPI, NKIRAS2, ARID3B, RPUSD3, POM121C, PRMT2IP, GATA4, MPP2, RECQL4,
NEMP1, CEP72, LMNB2, RPS6KB1, TMEM209, ZKSCAN8P1, CSNK1D, SLC35F1, IFT56, SATB2, JPH3, UCK2, CDC7, SYP, EIF4A3, TBP, INTS7, FOXD4L1, MCM8, FANCD2, NPLOC4, TRIP13, NUP205, KIFC1, MED22,
CCSAP, BCORL1, PRRT4, TIMELESS, SAMD4B, CLN6, RNASEH2A, GMNN, BORA, FNDC10, REEP2, NCAPG, ZNF346, MCM7, KLHDC4, CDK5R1, RRM1, IL9RP3, NEIL3, MORC2, ILF3, H2AX, CAD, DMRTA2, YARS1
